Organism: Rattus norvegicus
Source: Rat Genome Database Pathway Ontology annotations
Evidence codes: IDA direct assay; ISO sequence orthology

Genes annotated directly (4):
- Slc2a1 (solute carrier family 2 member 1): IDA PMID:2211693; ISO PMID:15449578; ISO PMID:15466941
- Slc2a2 (solute carrier family 2 member 2): ISO PMID:15449578
- Slc2a3 (solute carrier family 2 member 3): IDA PMID:15320870; ISO PMID:15449578; ISO PMID:15466941
- Slc2a4 (solute carrier family 2 member 4): ISO PMID:15449578; ISO PMID:15466941

Further genes annotated to more specific terms (73):
- Actr2 (actin related protein 2)
- Actr3 (actin related protein 3)
- Akt1 (AKT serine/threonine kinase 1)
- Akt2 (AKT serine/threonine kinase 2)
- Arpc1a (actin related protein 2/3 complex, subunit 1A)
- Arpc1b (actin related protein 2/3 complex, subunit 1B)
- Arpc2 (actin related protein 2/3 complex, subunit 2)
- Arpc3 (actin related protein 2/3 complex, subunit 3)
- Arpc4 (actin related protein 2/3 complex, subunit 4)
- Arpc5 (actin related protein 2/3 complex, subunit 5)
- Asip (agouti signaling protein)
- Baiap2 (BAR/IMD domain containing adaptor protein 2)
- Calm1 (calmodulin 1)
- Calm2 (calmodulin 2)
- Calm3 (calmodulin 3)
- Cbl (Cbl proto-oncogene)
- Cfl1 (cofilin 1)
- Crk (CRK proto-oncogene, adaptor protein)
- Cyfip1 (cytoplasmic FMR1 interacting protein 1)
- Dennd1c (DENN domain containing 1C)
- Dennd4a (DENN domain containing 4A)
- Dennd4b (DENN domain containing 4B)
- Dennd4c (DENN domain containing 4C)
- Gsk3b (glycogen synthase kinase 3 beta)
- Gys1 (glycogen synthase 1)
- Ins2 (insulin 2)
- Insr (insulin receptor)
- Iqgap1 (IQ motif containing GTPase activating protein 1)
- Kif3a (kinesin family member 3a)
- Kif5b (kinesin family member 5B)
- Limk1 (LIM domain kinase 1)
- Lnpep (leucyl and cystinyl aminopeptidase)
- Myo1c (myosin 1C)
- Myo5a (myosin VA)
- Myo5b (myosin Vb)
- Pak1 (p21 (RAC1) activated kinase 1)
- Plekhg4 (pleckstrin homology and RhoGEF domain containing G4)
- Ppp1cc (protein phosphatase 1 catalytic subunit gamma)
- Ppp1r3a (protein phosphatase 1, regulatory subunit 3A)
- Prex1 (phosphatidylinositol-3,4,5-trisphosphate-dependent Rac exchange factor 1)
- Prkci (protein kinase C, iota)
- Prkcz (protein kinase C, zeta)
- Rab10 (RAB10, member RAS oncogene family)
- Rab11a (RAB11a, member RAS oncogene family)
- Rab13 (RAB13, member RAS oncogene family)
- Rab14 (RAB14, member RAS oncogene family)
- Rab2a (RAB2A, member RAS oncogene family)
- Rab3ip (RAB3A interacting protein)
- Rab4a (RAB4A, member RAS oncogene family)
- Rab5a (RAB5A, member RAS oncogene family)
- Rab8a (RAB8A, member RAS oncogene family)
- Rab8b (RAB8B, member RAS oncogene family)
- Rac1 (Rac family small GTPase 1)
- Rapgef1 (Rap guanine nucleotide exchange factor 1)
- Rhoq (ras homolog family member Q)
- Sfn (stratifin)
- Snap23 (synaptosome associated protein 23)
- Sorbs1 (sorbin and SH3 domain containing 1)
- Ssh1 (slingshot protein phosphatase 1)
- Stx4 (syntaxin 4)
- Stxbp3 (syntaxin binding protein 3)
- Stxbp4 (syntaxin binding protein 4)
- Tbc1d1 (TBC1 domain family member 1)
- Tbc1d4 (TBC1 domain family, member 4)
- Tiam1 (TIAM Rac1 associated GEF 1)
- Trip10 (thyroid hormone receptor interactor 10)
- Vamp2 (vesicle-associated membrane protein 2)
- Ywhab (tyrosine 3-monooxygenase/tryptophan 5-monooxygenase activation protein, beta)
- Ywhae (tyrosine 3-monooxygenase/tryptophan 5-monooxygenase activation protein, epsilon)
- Ywhag (tyrosine 3-monooxygenase/tryptophan 5-monooxygenase activation protein, gamma)
- Ywhah (tyrosine 3-monooxygenase/tryptophan 5-monooxygenase activation protein, eta)
- Ywhaq (tyrosine 3-monooxygenase/tryptophan 5-monooxygenase activation protein, theta)
- Ywhaz (tyrosine 3-monooxygenase/tryptophan 5-monooxygenase activation protein, zeta)

Pathway: facilitative sugar transporter mediated glucose transport pathway
The GLUT family contains 14 members in mammals which can be grouped into 3 classes based on sequence similarities. The members of group I (best characterized) and of group III transporters facilitate glucose transport.
Identifier: PW:0000560
Parent terms: is a glucose transport pathway
Child terms with annotated genes: insulin responsive facilitative sugar transporter mediated glucose transport pathway (74); altered facilitative sugar transporter mediated glucose transport pathway (2)
